GO term: regulation of deadenylation-dependent decapping of nuclear-transcribed mRNA
Species: Rattus norvegicus
Database: Gene Ontology annotations
Description: Any process that modulates the frequency, rate or extent of deadenylation-dependent decapping of nuclear-transcribed mRNA.
Identifier: GO:0106288
Parent terms: is a regulation of mRNA catabolic process
Regulates: regulates deadenylation-dependent decapping of nuclear-transcribed mRNA
Child terms with annotated genes: negative regulation of deadenylation-dependent decapping of nuclear-transcribed mRNA (1)
Aspect: biological process
Evidence codes: ISO sequence orthology; ISS sequence or structural similarity

Genes annotated directly (1):
- Caprin1 (cell cycle associated protein 1): involved in, ISS; ISO

Further genes annotated to more specific terms (1):
- Eif4enif1 (eukaryotic translation initiation factor 4E nuclear import factor 1)
